CHUK (component of inhibitor of nuclear factor kappa B kinase complex)
Homo sapiens, KEA3, Cheng.KSIN library

Content: kinase-substrate interactions compiled by Cheng and colleagues

Substrates (16):
FOXO3, CTNNB1, NFKB2, BBC3, TRAF4, NCOR2, RELA, NFKBIA, FOXA2, CREBBP, NFKB1, CCND1, REL, NCOA3, ESR1, TAX1BP1
